has-let-7a3b
Homo sapiens, miRecords validated targets

Validated targets (3):
- KRAS (KRas proto-oncogene, GTPase): PMID 19179606
- HMGA1 (high mobility group AT-hook 1): PMID 19179606
- HMGA2 (high mobility group AT-hook 2): PMID 19179606
